kinase regulator activity
Drosophila melanogaster, Gene Ontology annotations

Modulates the activity of a kinase, an enzyme which catalyzes of the transfer of a phosphate group, usually from ATP, to a substrate molecule.

Identifier: GO:0019207
Parent terms: is a enzyme regulator activity
Child terms with annotated genes: kinase activator activity (37); kinase inhibitor activity (17); protein kinase regulator activity (89); phosphatidylinositol 3-kinase regulator activity (5); 1-phosphatidylinositol-3-kinase regulator activity (1)
Aspect: molecular function
Evidence codes: IBA biological aspect of ancestor; IMP mutant phenotype

Genes annotated directly (3):
- CG11523 (uncharacterized protein): enables, IBA
- CG14505 (uncharacterized protein): enables, IBA
- Pli (Pellino): enables, IMP PMID:10330490

Further genes annotated to more specific terms (95):
Arms, ASPP, Atg13, Atg14, Atg17, Bdbt, bsd, Cdc37, Cdk5alpha, CG12608, CG14408, CG16903, CG1791, CG31832, CG40191, CG40635, CG41520, CG6005, CG8060, CG8441, CG9123, CG9286, CG9593, chif, CkIIbeta,
CkIIbeta2, Cks30A, Cks85A, CycA, CycB, CycB3, CycC, CycD, CycE, CycG, CycH, CycJ, CycK, CycT, CycY, dap, Dap160, gnu, Hexim, jeb, koko, ksr, l(2)gl, l(3)80Fj, Lkb1,
Mat1, mats, Miga, mnb, Mo25, Mob2, Mob3, par-6, Parp16, pcs, Pdk1, Pgam5, Pi3K21B, Pka-R1, Pka-R2, Rac1, Rac2, Ras85D, Rheb, rictor, RpLP1, Sin1, SNF4Agamma, Ssl, Ste12DOR,
Ste:CG33236, Ste:CG33237, Ste:CG33238, Ste:CG33239, Ste:CG33240, Ste:CG33241, Ste:CG33242, Ste:CG33243, Ste:CG33244, Ste:CG33245, Ste:CG33246, Ste:CG33247, SteXh:CG42398, Stlk, sty, sws, Tctp, trbl, Wdr81, Wee1
